Organism: Drosophila melanogaster
Source: Alliance of Genome Resources disease annotations
Evidence codes: IEA electronic annotation

Associated genes (2):
- RpS15Ab (Ribosomal protein S15Ab): implicated via orthology, IEA based on RPS15A (Hsa)
- RpS15Aa (Ribosomal protein S15Aa): implicated via orthology, IEA based on RPS15A (Hsa)

Disease: Diamond-Blackfan anemia 20
A Diamond-Blackfan anemia that has material basis in heterozygous mutation in the RPS15A gene on chromosome 16p12.3.
Identifier: DOID:0111891
Synonyms: DBA20; RPS15A-related Diamond-Blackfan anemia
Parent terms: is a autosomal dominant disease; is a Diamond-Blackfan anemia
